Transcription factor: ZNF257 (zinc finger protein 257)
Species: Homo sapiens
Database: ChEA3 tissue library, colon
Content: genes co-expressed with the factor in samples of this tissue

Co-expressed genes (300):
KLF17, KCNG4, AC017081.1, AC017081.3, PNLIPRP1, PARP15, RP11-163O19.16, PPIAL4G, GP5, MYLK3, HMGB3P2, FTO, TMEM225, TCF23, SPTA1, ZNF583, RP5-1000K24.2, POTEC, ANKUB1, TMEM192, ADAM3A, SHISA9, ZNF382, TRIM49B, ACBD7,
ZNF585A, DEFB127, FAM9B, PLA2G2C, MMP27, CCDC122, ZBTB8B, RP4-775D17.1, NLRP8, C8orf74, WDPCP, LDHAL6CP, ZIM2, CTB-47B8.4, CPAMD8, ZNF726, GLIPR1L2, CSMD3, SAG, OR2AL1P, ARHGAP22, RP11-119H12.3, RP11-526D8.7, C8orf34, CYP1A2,
MTCO2P6, SLC7A14, P2RX5-TAX1BP3, SSTR2, RP11-1016B18.1, PGBD4, ZNF26, PCDHA4, HTN1, RPS20P22, CYSLTR1, FAM221A, CRX, ARL10, RP11-307A17.2, TMEM213, ZNF383, PGBD4P2, MGAT4C, MTCO1P21, RPS6KA5, SLC25A51P3, RP11-85L21.5, ZNF445, RD3L,
ZNF774, BEND2, FAM228B, CRPPA, RP11-111M22.2, PPP5D1P, EI24P3, IZUMO1, ADCY2, CFAP74, KLRD1, ZSCAN30, CTC-429C10.7, ANKRD20A8P, MTCYBP20, DNM1P46, HSP90AB7P, TOPAZ1, SLC35E3, USP9YP3, ZNF891, FAM221B, CCND3P2, TMPRSS11A, AP4S1,
ZC3H11D, ZNF506, ADAM32, C2CD3, EFCAB6, YWHAQP5, SPATA31D4, CCDC169, AL354828.1, TCTN1, CCNB3P1, RP11-570L14.1, ORAI2, ZNF675, CLN5, CEACAM22P, ZNF850, RP11-106D4.3, TTC7B, CCDC144BP, SRSF10P1, HAP1, FAM241A, HERC2P8, ADAM18,
FRG2LP, MDS2, CTC-539A10.7, AC109486.1, ZNF793, TMPRSS12, HERC2P5, ASB18, TRMT9B, HTN3, OR8K2P, MTRFR, CDH7, ORC4, RP11-521P1.1, METTL21A, NME7, RP11-58E21.1, ABCC9, CNKSR3, SEC14L6, OPRM1, ATP8A2P3, ZNF665, RP11-624J6.2,
TRIM73, MORN3, ZNF791, SEC14L3, NR1H5P, INTU, RP11-368N21.1, RP11-566K19.12, ZBTB8A, CA5A, ZNF426, HTRA4, TMC2, ZFP14, MAB21L3, TCAF2, TMPRSS11B, RP11-402K9.1, MTO1, DNAH8, TOGARAM2, RP11-33E15.1, GABPB2, ZNF101, SYCP1,
TTC34, KIAA1328, CYB5AP4, NWD1, WDR97, RP11-312A15.1, AP1M1, PDE6A, LINC03042, OLA1P3, DAND5, FGF13, MORC4, LRCH3, DRC8, GFOD2, OR5AK3P, CYP4F8, NKAP, NEDD4, TRIM72, ZNF419, RP11-101B14.1, AC111200.2, AGBL2,
SRD5A1, RPL21P135, TNFRSF9, IQCF3, MDGA2, AP002962.1, ZNF527, PCDH11Y, BNIP3P28, L2HGDH, SLC9A4, ZFP42, SRRM1P2, ASB3, PDE4DIP, UNC13C, ZNF670-ZNF695, C4orf36, ZNF480, MCF2L2, AC110926.4, RP11-574M7.1, SLC36A2, RPL7P34, CA5B,
GALR1, HINFP, TMEM212, ODF2L, CRYBB2P1, RP11-766F14.2, ZAN, RP11-536C10.26, KCNJ6, RBM22P2, RP11-169L17.3, EYS, ADAMTSL3, NANOG, PLEKHA1, ZNF347, CHST12, OR5J1P, ERC2, WDR31, C5AR2, GSG1, RPAP2, MTND4P25, NPM1P11,
NOS2P3, TSPAN10, CACNA1A, AF111168.1, CYB5R5, SCD5, IDO2, USP8, FBXO15, CFAP107, RP11-678L1.1, HYDIN, AL023875.1, GBP6, CLEC2A, CDKL5, SLC16A7, DENND2C, INO80C, ZNF225, TERB1, ZNF365, MEIOC, SZT2, KLHL33,
C12orf76, HNRNPA1P54, ABCB5, ATXN3, CCDC144A, RAD51D, SLC16A10, FAM227A, ZKSCAN3, ZNF677, RP11-386B13.1, ANKRD30A, RP11-455G16.1, ZNF493, NIM1K, AC009060.1, XKR9, SLC27A5, SLFN12L, SERPINB13, DRAXIN, PCDH15, C10orf62, TMEM45A, MIPOL1
